# glucuronoxylan biosynthetic process

Organism: Arabidopsis thaliana
Source: Gene Ontology annotations
Aspect: biological process
Evidence codes: IBA biological aspect of ancestor; IEA electronic annotation; IGI genetic interaction; IMP mutant phenotype; TAS traceable author statement

The chemical reactions and pathways resulting in the formation of glucuronoxylan, a polymer containing a beta-1,4-linked D-xylose backbone substituted with glucuronic acid residues.

Genes annotated directly (12):
- GUT2 (Exostosin family protein): acts upstream of or within, IMP PMID:18980662 | involved in, IBA
- F8H (glucuronoxylan glucuronosyltransferase, putative): involved in, IBA
- GAUT12 (galacturonosyltransferase 12): acts upstream of or within, IMP PMID:17237350 | involved in, IBA
- IRX9-L (Nucleotide-diphospho-sugar transferases superfamily protein): acts upstream of or within, IMP PMID:20335400 | involved in, IBA
- IRX14-L (Nucleotide-diphospho-sugar transferases superfamily protein): acts upstream of or within, IMP PMID:20335400 | involved in, IBA; IEA
- PARVUS (Nucleotide-diphospho-sugar transferases superfamily protein): acts upstream of or within, IMP PMID:17944810 | involved in, IBA
- PGSIP3 (plant glycogenin-like starch initiation protein 3): involved in, IMP PMID:20852069
- IRX14 (Nucleotide-diphospho-sugar transferases superfamily protein): acts upstream of or within, IMP PMID:17944810 | involved in, IBA; IEA
- GUT1 (Exostosin family protein): acts upstream of or within, IMP PMID:18980662 | involved in, IBA
- FRA8 (Exostosin family protein): acts upstream of or within, TAS PMID:17237350; IMP PMID:17944810 | involved in, IBA
- IRX9 (Nucleotide-diphospho-sugar transferases superfamily protein): acts upstream of or within, IGI with GAUT12 PMID:17237350 | involved in, IBA
- PGSIP1 (plant glycogenin-like starch initiation protein 1): acts upstream of or within, IMP PMID:21124849

Identifier: GO:0010417
Synonyms: glucuronoxylan anabolism; glucuronoxylan biosynthesis; glucuronoxylan formation; glucuronoxylan synthesis
Parent terms: is a glucuronoxylan metabolic process; is a xylan biosynthetic process
